Gene list: Branching Morphogenesis of an Epithelial Tube (GO:0048754)
Species: Homo sapiens
Database: Enrichr library GO Biological Process 2026
Set type: genes annotated to a Gene Ontology biological process
Resource: http://www.geneontology.org/

Genes (41):
- BMP2 (bone morphogenetic protein 2)
- BMP4 (bone morphogenetic protein 4)
- CITED1 (Cbp/p300 interacting transactivator with ED-rich tail 1)
- COL4A1 (collagen type IV alpha 1 chain)
- DLL4 (delta like canonical Notch ligand 4)
- ENG (endoglin)
- EPHA2 (EPH receptor A2)
- FGF10 (fibroblast growth factor 10)
- FGF2 (fibroblast growth factor 2)
- GDF2 (growth differentiation factor 2)
- GDNF (glial cell derived neurotrophic factor)
- GLI2 (GLI family zinc finger 2)
- HOXA11 (homeobox A11)
- HOXD11 (homeobox D11)
- KDR (kinase insert domain receptor)
- MET (MET proto-oncogene, receptor tyrosine kinase)
- MYC (MYC proto-oncogene, bHLH transcription factor)
- NKX2-1 (NK2 homeobox 1)
- NKX3-1 (NK3 homeobox 1)
- NOTCH4 (notch receptor 4)
- NPNT (nephronectin)
- NRARP (NOTCH regulated ankyrin repeat protein)
- NRP1 (neuropilin 1)
- PAK1 (p21 (RAC1) activated kinase 1)
- PAX2 (paired box 2)
- PAX8 (paired box 8)
- PKD1 (polycystin 1, transient receptor potential channel interacting)
- PKD2 (polycystin 2, transient receptor potential cation channel)
- PKHD1 (PKHD1 ciliary IPT domain containing fibrocystin/polyductin)
- RASIP1 (Ras interacting protein 1)
- SALL1 (spalt like transcription factor 1)
- SEMA3E (semaphorin 3E)
- SFRP2 (secreted frizzled related protein 2)
- SHH (sonic hedgehog signaling molecule)
- SIX1 (SIX homeobox 1)
- SLIT2 (slit guidance ligand 2)
- TCF21 (transcription factor 21)
- TGFBR2 (transforming growth factor beta receptor 2)
- TIE1 (tyrosine kinase with immunoglobulin like and EGF like domains 1)
- VEGFA (vascular endothelial growth factor A)
- WT1 (WT1 transcription factor)
